cocaine abuse
Drosophila melanogaster, Alliance of Genome Resources disease annotations

A substance abuse that involves the recurring use of cocaine despite negative consequences.

Identifier: DOID:809
Synonyms: cocaine use disorder
Parent terms: is a substance abuse; is a Cocaine-Related Disorders
Evidence codes: IEA electronic annotation

Associated genes (29):
- 5-HT1A (5-hydroxytryptamine (serotonin) receptor 1A): marker via orthology, IEA based on Htr1a (Rno)
- 5-HT1B (5-hydroxytryptamine (serotonin) receptor 1B): marker via orthology, IEA based on Htr1a (Rno)
- 5-HT2B (5-hydroxytryptamine (serotonin) receptor 2B): marker via orthology, IEA based on Htr2a (Rno) | implicated via orthology, IEA based on Htr2a (Rno), Htr2c (Rno)
- amd (alpha methyl dopa-resistant): implicated via orthology, IEA based on bas-1 (Cel)
- AstC-R2 (Allatostatin C receptor 2): implicated via orthology, IEA based on Oprl1 (Rno)
- CG15537 (uncharacterized protein): implicated via orthology, IEA based on CRHBP (Hsa)
- CG6927 (uncharacterized protein): implicated via orthology, IEA based on mod-1 (Cel)
- CrebB (Cyclic-AMP response element binding protein B): implicated via orthology, IEA based on Creb1 (Rno)
- Ddc (Dopa decarboxylase): implicated via orthology, IEA based on bas-1 (Cel)
- Fkbp59 (FK506-binding protein 59kD): marker via orthology, IEA based on Fkbp5 (Rno)
- glob1 (globin 1): marker via orthology, IEA based on MB (Hsa)
- GluRIA (Glutamate receptor IA): marker via orthology, IEA based on Gria1 (Rno)
- GluRIB (Glutamate receptor IB): marker via orthology, IEA based on Gria1 (Rno)
- homer (homer): marker via orthology, IEA based on Homer2 (Rno)
- nAChRalpha1 (nicotinic Acetylcholine Receptor alpha1): implicated via orthology, IEA based on CHRNA6 (Hsa); IEA based on CHRNA5 (Hsa)
- nAChRalpha3 (nicotinic Acetylcholine Receptor alpha3): implicated via orthology, IEA based on CHRNA5 (Hsa), CHRNB4 (Hsa); IEA based on CHRNA6 (Hsa)
- nAChRalpha4 (nicotinic Acetylcholine Receptor alpha4): implicated via orthology, IEA based on CHRNA6 (Hsa); IEA based on CHRNA5 (Hsa)
- nAChRbeta1 (nicotinic Acetylcholine Receptor beta1): implicated via orthology, IEA based on CHRNA5 (Hsa), CHRNB4 (Hsa)
- nAChRbeta2 (nicotinic Acetylcholine Receptor beta2): implicated via orthology, IEA based on CHRNA6 (Hsa); IEA based on CHRNA5 (Hsa)
- nan (nanchung): implicated via orthology, IEA based on Trpv1 (Rno)
- NPFR (Neuropeptide F receptor): implicated via orthology, IEA based on NPY1R (Hsa)
- pHCl-2 (pH-sensitive chloride channel 2): implicated via orthology, IEA based on mod-1 (Cel)
- ple (pale): implicated via orthology, IEA based on cat-2 (Cel)
- rl (rolled): implicated via orthology, IEA based on Mapk1 (Rno), Mapk3 (Rno)
- SecCl (Secretory chloride channel): implicated via orthology, IEA based on mod-1 (Cel)
- SerT (Serotonin transporter): implicated via orthology, IEA based on mod-5 (Cel)
- sNPF-R (short neuropeptide F receptor): implicated via orthology, IEA based on NPY1R (Hsa)
- Trhn (Tryptophan hydroxylase neuronal): implicated via orthology, IEA based on tph-1 (Cel)
- Vmat (Vesicular monoamine transporter): implicated via orthology, IEA based on cat-1 (Cel)
